microRNA set: negative regulation of endoplasmic reticulum stress-induced intrinsic apoptotic signaling pathway (GO:1902236)
Species: Mus musculus
Database: miEAA, GO Annotations indirect mature

microRNAs (29):
- mmu-miR-546
- mmu-miR-24-3p
- mmu-let-7b-5p
- mmu-miR-3068-5p
- mmu-miR-205-5p
- mmu-miR-3067-5p
- mmu-miR-5114
- mmu-miR-17-5p
- mmu-miR-223-3p
- mmu-miR-362-3p
- mmu-miR-3077-3p
- mmu-miR-128-3p
- mmu-miR-149-5p
- mmu-miR-1960
- mmu-miR-3475-3p
- mmu-miR-3106-5p
- mmu-miR-5133
- mmu-miR-466f-3p
- mmu-miR-466o-3p
- mmu-miR-1912-3p
- mmu-miR-1906
- mmu-miR-669f-3p
- mmu-miR-155-5p
- mmu-miR-329-3p
- mmu-miR-466m-3p
- mmu-miR-15a-5p
- mmu-miR-466l-3p
- mmu-miR-3089-5p
- mmu-miR-466i-3p
